Organism: Homo sapiens
Source: Enrichr library Rummagene transcription factors
Set type: gene sets mined from supplementary tables of open-access papers
Resource: https://rummagene.com/

Genes (10):
- ADCY7 (adenylate cyclase 7)
- CHRM1 (cholinergic receptor muscarinic 1)
- CHRM3 (cholinergic receptor muscarinic 3)
- COL1A2 (collagen type I alpha 2 chain)
- DES (desmin)
- GALNT2 (polypeptide N-acetylgalactosaminyltransferase 2)
- GNA11 (G protein subunit alpha 11)
- GNA13 (G protein subunit alpha 13)
- PLCB1 (phospholipase C beta 1)
- SEMA4D (semaphorin 4D)

Gene list: PMC3102637-1471-2105-12-99-S2.XLSX-11 Sigpathways In AA P 0 001-Unnamed 12 TEAD1
Study: PMC3102637
